DGKG (Homo sapiens): relations recorded in curated interaction databases

DGKG interacts with ADGRG2 (HPRD) [PMID 15174051]; ADRA1B (HPRD) [PMID 15174051]; AGA (HPRD) [PMID 15174051]; AHSG (HPRD) [PMID 15174051]; ALB (IntAct/BioGRID/HPRD) [PMID 15174051]; AMPD3 (HPRD) [PMID 15174051]; AP1M1 (HPRD) [PMID 15174051]; AP4E1 (HPRD) [PMID 15174051]; APOA1 (HPRD) [PMID 15174051]; APOA2 (HPRD) [PMID 15174051]; APOA4 (HPRD) [PMID 15174051]; APOC1 (HPRD) [PMID 15174051]; APOC2 (HPRD) [PMID 15174051]; APOC3 (HPRD) [PMID 15174051]; APOE (HPRD) [PMID 15174051]; ARRB1 (IntAct/BioGRID) [PMID 17620599]; ATM (HPRD) [PMID 15174051]; BBC3 (HPRD) [PMID 15174051]; CABLES1 (HPRD) [PMID 15174051]; CAMTA1 (HPRD) [PMID 15174051]; CDC45 (HPRD) [PMID 15174051]; CDCP1 (HPRD) [PMID 15174051]; CEP44 (HPRD) [PMID 15174051]; CFB (HPRD) [PMID 15174051]; CFD (HPRD) [PMID 15174051].
DGKG interacts with CFH (HPRD) [PMID 15174051]; CHKB (HPRD) [PMID 15174051]; CLCA2 (HPRD) [PMID 15174051]; CNOT1 (HPRD) [PMID 15174051]; CRB1 (HPRD) [PMID 15174051]; CROT (HPRD) [PMID 15174051]; CST3 (HPRD) [PMID 15174051]; CTSL (HPRD) [PMID 15174051]; CUL7 (BioGRID) [PMID 33961781]; DCAF16 (BioGRID) [PMID 33961781]; DCD (HPRD) [PMID 15174051]; DERL1 (HPRD) [PMID 15174051]; DGKD (BioGRID) [PMID 33961781]; DGKH (BioGRID) [PMID 33961781]; DHTKD1 (BioGRID) [PMID 33961781]; DICER1 (HPRD) [PMID 15174051]; DMD (HPRD) [PMID 15174051]; EZH2 (BioGRID) [PMID 36517590]; F2 (HPRD) [PMID 15174051]; F7 (HPRD) [PMID 15174051]; FBXW8 (BioGRID) [PMID 33961781]; FGA (HPRD) [PMID 15174051]; FN1 (HPRD) [PMID 15174051]; GABBR1 (HPRD) [PMID 15174051]; GARIN5B (HPRD) [PMID 15174051].
DGKG interacts with GCN1 (HPRD) [PMID 15174051]; GFAP (HPRD) [PMID 15174051]; GJC2 (HPRD) [PMID 15174051]; GRAP2 (HPRD) [PMID 15174051]; GSN (HPRD) [PMID 15174051]; HDAC3 (BioGRID) [PMID 33961781]; HP (HPRD) [PMID 15174051]; HPX (HPRD) [PMID 15174051]; IGDCC4 (HPRD) [PMID 15174051]; IGHG1 (HPRD) [PMID 15174051]; IGKC (HPRD) [PMID 15174051]; ITGA2 (HPRD) [PMID 15174051]; ITGB5 (HPRD) [PMID 15174051]; ITIH1 (HPRD) [PMID 15174051]; JARID2 (HPRD) [PMID 15174051]; KCNMA1 (HPRD) [PMID 15174051]; KLK3 (HPRD) [PMID 15174051]; KRT1 (HPRD) [PMID 15174051]; KRT10 (HPRD) [PMID 15174051]; KRT13 (HPRD) [PMID 15174051]; KRT14 (HPRD) [PMID 15174051]; KRT16 (HPRD) [PMID 15174051]; KRT5 (HPRD) [PMID 15174051]; KRT6A (HPRD) [PMID 15174051]; KRT6B (HPRD) [PMID 15174051].
DGKG interacts with KRT9 (HPRD) [PMID 15174051]; LAT (HPRD) [PMID 15174051]; LDB3 (HPRD) [PMID 15174051]; MIA2 (HPRD) [PMID 15174051]; MYL4 (HPRD) [PMID 15174051]; NCOA3 (HPRD) [PMID 15174051]; NCOR1 (BioGRID) [PMID 33961781]; NCOR2 (BioGRID) [PMID 33961781]; NLRC4 (HPRD) [PMID 15174051]; NOP14 (BioGRID) [PMID 33961781]; NPHS1 (HPRD) [PMID 15174051]; OBSL1 (HPRD) [PMID 15174051]; OR2T6 (HPRD) [PMID 15174051]; OR3A2 (HPRD) [PMID 15174051]; OR8D2 (HPRD) [PMID 15174051]; PALB2 (HPRD) [PMID 15174051]; PCDH1 (HPRD) [PMID 15174051]; PCED1B (HPRD) [PMID 15174051]; PDE4B (HPRD) [PMID 15174051]; PDZRN4 (HPRD) [PMID 15174051]; PEG3 (HPRD) [PMID 15174051]; PF4V1 (HPRD) [PMID 15174051]; PLA2G4F (HPRD) [PMID 15174051]; PLAG1 (HPRD) [PMID 15174051]; POU6F2 (HPRD) [PMID 15174051].
DGKG interacts with PPBP (HPRD) [PMID 15174051]; PRG4 (HPRD) [PMID 15174051]; PRSS3 (HPRD) [PMID 15174051]; QTRT2 (HPRD) [PMID 15174051]; RANBP2 (HPRD) [PMID 15174051]; RANBP3 (HPRD) [PMID 15174051]; RESF1 (HPRD) [PMID 15174051]; RLF (HPRD) [PMID 15174051]; RYR2 (HPRD) [PMID 15174051]; SACS (HPRD) [PMID 15174051]; SCAF1 (HPRD) [PMID 15174051]; SCN5A (HPRD) [PMID 15174051]; SDHA (IntAct/BioGRID) [PMID 29128334]; SEC61B (HPRD) [PMID 15174051]; SEMA6C (HPRD) [PMID 15174051]; SERPING1 (HPRD) [PMID 15174051]; SETX (HPRD) [PMID 15174051]; SGO2 (HPRD) [PMID 15174051]; SH3BP5 (HPRD) [PMID 15174051]; SLA2 (HPRD) [PMID 15174051]; SLC1A5 (HPRD) [PMID 15174051]; SLC25A13 (HPRD) [PMID 15174051]; SLC9A8 (HPRD) [PMID 15174051]; SMCHD1 (BioGRID) [PMID 33961781]; SORBS3 (HPRD) [PMID 15174051].
DGKG interacts with SPAST (HPRD) [PMID 15174051]; SPATA31A7 (HPRD) [PMID 15174051]; SSNA1 (BioGRID) [PMID 33961781]; ST13 (HPRD) [PMID 15174051]; TBL1X (BioGRID) [PMID 33961781]; TBL1XR1 (BioGRID) [PMID 33961781]; THRAP3 (HPRD) [PMID 15174051]; TIAM1 (HPRD) [PMID 15174051]; TLN2 (HPRD) [PMID 15174051]; TMEM115 (HPRD) [PMID 15174051]; TPP1 (BioGRID) [PMID 33961781]; TRAPPC11 (HPRD) [PMID 15174051]; TSC22D1 (HPRD) [PMID 15174051]; TTN (HPRD) [PMID 15174051]; TTPAL (HPRD) [PMID 15174051]; TTR (HPRD) [PMID 15174051]; USP15 (BioGRID) [PMID 33961781]; USP9X (BioGRID) [PMID 33961781]; VCPIP1 (BioGRID) [PMID 33961781]; ZC2HC1A (BioGRID) [PMID 33961781]; ZNF232 (HPRD) [PMID 15174051]; ZNF292 (HPRD) [PMID 15174051].